Structure: head surface ectoderm
Species: Mus musculus
Database: Alliance of Genome Resources curated wild-type expression
Identifier: EMAPA:36705
Parent terms: part of surface ectoderm; part of head
Child terms with annotated genes: branchial arch ectoderm (170); facial prominence ectoderm (89)
Aspect: anatomical structure

Genes expressed here (45):
- Aldh1a3 (aldehyde dehydrogenase family 1, subfamily A3): (TS19, RNA in situ) PMID:11013254; (TS17, RNA in situ) PMID:11013254; 1 more
- Bcl9 (B cell CLL/lymphoma 9): (TS17, immunohistochemistry) PMID:25184676
- Bcl9l (B cell CLL/lymphoma 9-like): (TS17, immunohistochemistry) PMID:25184676
- Capn10 (calpain 10): (TS15, immunohistochemistry) PMID:12634108
- Capn3 (calpain 3): (TS15, immunohistochemistry) PMID:12634108; (TS17, immunohistochemistry) PMID:12634108
- Cdh1 (cadherin 1): (TS19, knock-in reporter) PMID:15673570
- Cdh3 (cadherin 3): (TS17, RNA in situ) PMID:12126948
- Col6a1 (collagen, type VI, alpha 1): (TS19, immunohistochemistry) PMID:8806434
- Col6a2 (collagen, type VI, alpha 2): (TS19, immunohistochemistry) PMID:8806434
- Col6a3 (collagen, type VI, alpha 3): (TS19, immunohistochemistry) PMID:8806434
- Ctnnb1 (catenin beta 1): (TS15, immunohistochemistry) PMID:21070765; (TS16, immunohistochemistry) PMID:25038041
- Dct (dopachrome tautomerase): (TS19, RNA in situ) PMID:11543611
- Epha4 (Eph receptor A4): (TS15, RNA in situ) PMID:11403717
- Fgf8 (fibroblast growth factor 8): (TS18, RNA in situ) PMID:18586087; (TS16, RNA in situ) PMID:18586087
- Fgf9 (fibroblast growth factor 9): (TS13, RNA in situ) PMID:10474167
- Foxe3 (forkhead box E3): (TS17, RNA in situ) PMID:10890982
- Foxg1 (forkhead box G1): (TS12, knock-in reporter) PMID:10498272
- Gabrp (gamma-aminobutyric acid type A receptor subunit pi): (TS17, RNA in situ) PMID:28363736
- Gas1 (growth arrest specific 1): (TS13, RNA in situ) PMID:11456441; (TS11, RNA in situ) PMID:11456441
- Hspb8 (heat shock protein family B (small) member 8): (TS19, RNA in situ) PMID:22213583
- Htr2a (5-hydroxytryptamine (serotonin) receptor 2A): (TS16, immunohistochemistry) PMID:10978843
- Htr2b (5-hydroxytryptamine (serotonin) receptor 2B): (TS16, immunohistochemistry) PMID:10978843
- Htr2c (5-hydroxytryptamine (serotonin) receptor 2C): (TS16, immunohistochemistry) PMID:10978843
- Kit (Kit proto-oncogene receptor tyrosine kinase): (TS19, knock-in reporter) PMID:11543611
- Krt18 (keratin 18): (TS17, RNA in situ) PMID:15615879
- Krt36 (keratin 36): (TS17, immunohistochemistry) PMID:10571739
- Krt8 (keratin 8): (TS17, immunohistochemistry) PMID:32258033; (TS13, immunohistochemistry) PMID:26690418
- Lmx1b (LIM homeobox transcription factor 1 beta): (TS15, RNA in situ) PMID:29852132; (TS17, RNA in situ) PMID:29852132
- Maf (MAF bZIP transcription factor): (TS14, RNA in situ) PMID:10383433; (TS15, RNA in situ) PMID:10383433; 1 more
- Mid2 (midline 2): (TS17, RNA in situ) PMID:26788540
- Mki67 (antigen identified by monoclonal antibody Ki 67): (TS15, immunohistochemistry) PMID:19414008
- Msx1 (msh homeobox 1): (TS16, RNA in situ) PMID:18586087; (TS18, RNA in situ) PMID:18586087
- Msx2 (msh homeobox 2): (TS18, RNA in situ) PMID:18586087; (TS16, RNA in situ) PMID:18586087
- Myh10 (myosin, heavy polypeptide 10, non-muscle): (TS16, immunohistochemistry) PMID:25038041
- Ovol2 (ovo like zinc finger 2): (TS15, RNA in situ) PMID:16423343; (TS14, RNA in situ) PMID:16423343; 1 more
- Pax6 (paired box 6): (TS17, immunohistochemistry) PMID:25184676
- Sema3f (sema domain, immunoglobulin domain (Ig), short basic domain, secreted, (semaphorin) 3F): (TS15, RNA in situ) PMID:17443771
- Six6 (sine oculis-related homeobox 6): (TS13, RNA in situ) PMID:19229337; (TS15, RNA in situ) PMID:19229337
- Sp8 (trans-acting transcription factor 8): (TS13, immunohistochemistry) PMID:23872235
- Tbx10 (T-box 10): (TS16, RNA in situ) PMID:18586087
- Tfap2a (transcription factor AP-2, alpha): (TS17, immunohistochemistry) PMID:16024294
- Tpd52 (tumor protein D52): (TS17, RNA in situ) PMID:28363736
- Trim71 (tripartite motif-containing 71): (TS17, immunohistochemistry) PMID:20824311
- Trp63 (transformation related protein 63): (TS13, immunohistochemistry) PMID:26690418; (TS17, immunohistochemistry) PMID:26690418; 1 more
- Wnt9b (WNT family member 9B): (TS16, RNA in situ) PMID:18586087

Further genes annotated to more specific terms (210):
Chst15, Usp4, Mid1, Fn1, Lsm14b, Dusp6, Emx1, Tle4, Axin2, Dkk1, Macf1, Spry2, Tulp3, Cxcl14, Fgf4, Foxc1, Notch1, Dlx3, Sox13, Efna4, Zbtb16, Nucleolin, Bmp4, Ptch1, Jag2,
Foxo1, Sall1, Zfp704, Pitx1, Arhgap17, Lin28a, Pbx3, Sox2, Tfap2b, Spred2, Ttc21b, Vax1, Lmo4, Wnt7b, Cd44, Bcl11b, Six2, Plod2, Dlg1, Satb2, Nav2, Sulf1, Enah, Zfp503, Ctnnal1,
Fgf3, Sp5, Casp3, Scube3, Met, Hoxb5, Cxcl12, Chrd, Slit2, Fgfr2, Scarb1, Etl4, Slk, Gata3, Frem2, Flnb, Fgf17, Nkx3-2, Pax9, Rbp1, Slit3, Akr1a1, Sox9, Arhgef10l, Ret,
Gdf7, Tead3, Efna5, Pbx1, Mir214, Mpzl2, Map3k5, Notch2, Foxi3, Hes6, Nkx2-6, Myo1b, Crabp1, Lrrfip2, Robo1, Prtg, Dkk3, Dag1, Krt5, Prrx2, Fbln1, Sostdc1, Neurog2, Slc2a4, Robo2,
Nuak1, Pdgfc, Irx2, Isl1, Bmp7, Cyp26a1, Egf, Wnt3a, Arhgef11, Epb41, Wnt5a, Smad5, Hoxb3os, Set, Map2, Sdc1, Hoxb3, Bmp2, Sorbs1, Cobll1, Jag1, Gpr137, Pitx2, Cyp26b1, Tcf7,
Igsf8, Esrp1, Sox6, Sema3a, Fgf10, Smad1, Plet1, Sfrp2, Bmpr2, Gpc4, Mfge8, Ocrl, Postn, Tmem132c, Tlx1, Cldn6, Scrib, Ctnnd1, Kdm6b, Lef1, Foxi2, Inpp4a, Numa1, Il17rd, Dmrt2,
Hoxa2, Hoxa1, Sox4, Nog, Hoxb1, Irx1, Otx2, Sh3gl3, Dync1i2, Fgf18, Smo, Magi1, Gbx2, Cdkn1a, Itm2a, Edn1, Afdn, Cyp26c1, Pkp3, Wnt10b, Trim29, Smad9, Sox11, Rarb, Cxcr4,
Slc25a13, Flrt2, Esrp2, Eya2, Hes1, Plekha1, Wnt7a, Phactr4, Tbx1, Evi5, Fjx1, Vgll2, Rdh10, Flrt3, Sh3gl2, Wnt4, Csnk1d, Rhbdl3, Shh, Dlx2, Irf6, Slain2, Vcl, Irx3, Bmp5,
Foxe1, Fras1, Erbb4, Frem1, Nkx2-3, Preb, Aldh1a2, Osr1, Dlx5, Hoxb2
